microRNA set: caveolin-mediated endocytosis
Species: Homo sapiens
Database: miEAA, miRPathDB GO Biological process mature

microRNAs (3):
- hsa-miR-194-5p
- hsa-miR-9-3p
- hsa-miR-550a-3p
